Set: PE(18:3(9Z,12Z,15Z)/20:2(11Z,14Z))
Species: Homo sapiens
Database: Harmonizome dataset HMDB Metabolites of Enzymes
Link: http://www.hmdb.ca/metabolites/HMDB09165
Set type: metabolite
Association: protein-metabolite associations by manual literature curation
Measurement: association by literature curation

Genes (42):
- ABHD4 (abhydrolase domain containing 4, N-acyl phospholipase B)
- ATP10A (ATPase phospholipid transporting 10A (putative))
- ATP10B (ATPase phospholipid transporting 10B (putative))
- ATP10D (ATPase phospholipid transporting 10D (putative))
- ATP11A (ATPase phospholipid transporting 11A)
- ATP11B (ATPase phospholipid transporting 11B (putative))
- ATP11C (ATPase phospholipid transporting 11C (ATP11C blood group))
- ATP8A1 (ATPase phospholipid transporting 8A1)
- ATP8A2 (ATPase phospholipid transporting 8A2)
- ATP8B1 (ATPase phospholipid transporting 8B1)
- ATP8B2 (ATPase phospholipid transporting 8B2)
- ATP8B3 (ATPase phospholipid transporting 8B3)
- ATP8B4 (ATPase phospholipid transporting 8B4 (putative))
- ATP9A (ATPase phospholipid transporting 9A)
- CEPT1 (choline/ethanolamine phosphotransferase 1)
- NAPEPLD (N-acyl phosphatidylethanolamine phospholipase D)
- PEBP1 (phosphatidylethanolamine binding protein 1)
- PEBP4 (phosphatidylethanolamine binding protein 4)
- PEMT (phosphatidylethanolamine N-methyltransferase)
- PISD (phosphatidylserine decarboxylase)
- PLA2G10 (phospholipase A2 group X)
- PLA2G12B (phospholipase A2 group XIIB)
- PLA2G1B (phospholipase A2 group IB)
- PLA2G2D (phospholipase A2 group IID)
- PLA2G2E (phospholipase A2 group IIE)
- PLA2G2F (phospholipase A2 group IIF)
- PLA2G3 (phospholipase A2 group III)
- PLA2G4A (phospholipase A2 group IVA)
- PLA2G4B (phospholipase A2 group IVB)
- PLA2G5 (phospholipase A2 group V)
- PLA2G6 (phospholipase A2 group VI)
- PLD1 (phospholipase D1)
- PLD2 (phospholipase D2)
- PLD3 (phospholipase D family member 3)
- PLD4 (phospholipase D family member 4)
- PLSCR1 (phospholipid scramblase 1)
- PLSCR2 (phospholipid scramblase 2)
- PLSCR3 (phospholipid scramblase 3)
- PLSCR4 (phospholipid scramblase 4)
- PLSCR5 (phospholipid scramblase family member 5)
- PLTP (phospholipid transfer protein)
- SELENOI (selenoprotein I)
